Phenotype: protein modification variant
Species: Caenorhabditis elegans
Database: WormBase phenotype annotations
Description: Variations in the covalent alteration of one or more amino acids occurring in proteins, peptides and nascent polypeptides (co-translational, post-translational modifications), compared to control. This includes the modification of charged tRNAs that are destined to occur in a protein (pre-translation modification).
Identifier: WBPhenotype:0001382
Parent terms: is a protein expression variant; is a protein metabolism variant
Child terms with annotated genes: protein phosphorylation variant (119); protein methylation variant (38); protein ubiquitination variant (9); protein neddylation variant (3); protein acetylation variant (9); protein carbonylation variant (5); protein sumoylation variant (5); chromatin modification variant (2); protein glycosylation variant (3)

Genes whose perturbation gives this phenotype (11):
- abtm-1 (ABC transmembrane type-1 domain-containing protein;Iron-sulfur clusters transporter ABCB7, mitochondrial): (RNAi) WBPaper00038292
- atfs-1 (Stress activated transcription factor atfs-1): (allele) WBPaper00042171
- eat-6 (Sodium/potassium-transporting ATPase subunit alpha): (allele) WBPaper00003150
- gld-1 (Female germline-specific tumor suppressor gld-1): (RNAi) WBPaper00049105
- glod-4 (Glyoxalase 1): (RNAi) WBPaper00031464
- nlg-1 (Carboxylesterase type B domain-containing protein;Neuroligin-1): (allele) WBPaper00035615
- oga-1 (protein O-GlcNAcase): (allele) WBPaper00035502
- ogt-1 (UDP-N-acetylglucosamine--peptide N-acetylglucosaminyltransferase;protein O-GlcNAc transferase): (allele) WBPaper00035502; (allele) WBPaper00038233
- prmt-1 (Protein arginine N-methyltransferase 1): (allele) WBPaper00050741
- prmt-5 (Protein arginine N-methyltransferase 5): (allele) WBPaper00050741
- uba-1 (E1 ubiquitin-activating enzyme): (allele) WBPaper00032030

Further genes annotated to more specific terms (179):
21ur-11223 21ur-13624 21ur-14235 21ur-14359 21ur-15583 aak-2 acer-1 aip-1 air-2 akt-1 akt-2 ama-1 anr-1 ash-2 baf-1 bir-1 C06G4.6 C30H6.9 C41C4.16 C41C4.17 cbp-1 cdc-48.3 cdk-7 cdk-9 chn-1
cit-1.1 cit-1.2 clk-1 cra-1 csn-5 ctl-1 ctl-2 cul-1 cul-5 dab-1 daf-2 dcn-1 div-1 dpy-21 dpy-27 dpy-30 eef-1A.1 eef-1A.2 eef-1B.1 eef-1G eef-2 egl-30 egl-8 ego-1 eif-1
eif-1.A elt-2 F08B1.8 F17C11.14 F17C11.15 F35C8.8 F46A9.15 fah-1 fcd-2 fnci-1 fncm-1 gcn-1 gcn-2 goa-1 gpb-1 gsa-1 gsp-1 gsp-2 haf-1 hcf-1 hda-1 hif-1 hsp-90 icp-1 ifg-1
ints-6 inx-14 inx-22 isp-1 jhdm-1 jkk-1 jmjd-1.2 jnk-1 K08A8.4 K08A8.8 kin-2 larp-1 let-92 lin-65 max-2 mek-1 memo-1 mes-1 mes-2 mes-4 met-1 met-2 metl-13 mig-2 mir-229
mir-64 mir-65 mir-66 mlk-1 mogs-1 mrg-1 nos-2 nsy-1 oma-1 oma-2 par-1 par-4 pas-2 pbs-7 pek-1 pie-1 pigb-1 pkc-1 prom-1 ptc-1 rbbp-5 rbr-2 rbx-1 rgr-1 sdc-2
sek-1 set-1 set-16 set-17 set-19 set-2 set-25 set-30 set-4 shc-1 sin-3 sir-2.1 skn-1 skr-2 smo-1 sod-1 sod-5 spat-3 spr-5 spt-4 spt-5 sqrd-1 src-1 stam-1 taf-10
taf-4 taf-9 tir-1 tlf-1 tlk-1 ttb-1 ubc-20 ubql-1 ubxn-4 ulp-2 ulp-4 unc-63 utx-1 vab-1 vav-1 vhl-1 vhp-1 vrk-1 wdr-5.1 wrm-1 xbp-1 xnd-1 Y39G10AL.1 Y47G6A.25 Y54G11A.22
Y54G11A.24 Y92H12A.8 Y92H12A.t1 zyg-1
